Organism: Homo sapiens
Source: MSigDB 2026.2.Hs, GO biological process

Members (6):
GGA3, LAPTM5, LDLR, LRP1, LRP2, MARCHF2

Gene list: GOBP_POSITIVE_REGULATION_OF_LYSOSOMAL_PROTEIN_CATABOLIC_PROCESS
positive regulation of lysosomal protein catabolic process
Exact source: GO:1905167
